Organism: Homo sapiens
Source: Harmonizome dataset GeneSigDB Published Gene Signatures
Set type: PubMedID
Association: gene-PubMedID associations by PubMedID of publication reporting gene signature
Measurement: association by data aggregation

Genes (293):
DSN1, USP1, ATAD2, MIS18A, KNSTRN, ANP32B, ARL3, MCM6, LBR, KIF18A, MND1, BRCA1, CKS2, CDC6, POLE, VRK1, NCAPG, DTL, CENPK, CCNA2, GINS2, CXCL14, MSH6, RECQL4, EXOSC8,
RFC4, HMGB2, GSTM3, NAA38, CCNB2, ARHGAP11A, SAP30, CDCA7, TTF2, HMGB1, MYBL1, ZGRF1, PIMREG, CDT1, UHRF1, MRPL15, NUAK2, POLE2, CDK4, GINS3, PCNT, CALML4, CDKN3, ATP5MJ, DLGAP5,
MDC1, NUDT1, MFAP1, GGCT, RPP21, CRYBG1, ASPM, NUP107, GPER1, MIR93, ELP1, TRAF5, NASP, GMNN, HDGF, MRPL22, CDC45, DEPDC1, GSTO1, RACGAP1, SPAG5, CDCA8, MCMBP, STMN1, ESPL1,
RFC3, DCK, PRIM1, SIPA1, SPC25, NDUFB1, CCNF, CREM, NUDT21, HAUS8, NUP37, H2AZ2, CNPY4, COL12A1, OGG1, FKBP10, PRR15L, ETFB, NEIL3, TSEN34, TOP2A, MCM3, DIAPH3, ALDH7A1, POLQ,
CDK6, VKORC1, TMEM14C, BARD1, SCRT1, ACYP1, FIGNL1, PTTG1, RPS29, ENO3, SMPD4, ERH, GART, MED30, DDX11L10, CACYBP, DBF4, HMMR, POC1A, NRGN, LSM5, TMEM54, SMC2, IVNS1ABP, AS3MT,
CDCA5, RFC2, ODF2, DDX39A, STIL, ORC6, E2F8, SLC29A1, DTYMK, UNG, PSRC1, GPSM2, SQLE, AARS1, MCUB, TIPIN, BTG3, LSM3, ORC3, TAGLN3, BRCA2, TMEM106C, MKI67, FIRRM, TONSL,
ECI2, FANCG, KIF2C, MSH2, KIF14, TMEM191A, DHFR, TAF6, HMGN2P9, CIP2A, KIF20A, UBE2T, EXO1, CENPH, RAD51, PRC1, DNMT1, FKBP3, TUBA1A, TUBB2A, ARHGEF39, PARP1, PSMC3IP, CENPE, INCENP,
PRDX2, CDKN2D, CHCHD2, CENPN, ASF1B, TEDC2, RRM1, NCAPG2, NUP155, ZWINT, NUP85, CMC2, MAZ, PTTG2, FANCD2, RNASEH2B, LRR1, BLM, APOBEC3B, CLIC3, SIVA1, KPNA2, WDHD1, ATL3, BUB1B,
FANCA, TCF3, LMNB1, PKMYT1, CENPF, CETN3, MCM2, NXT1, RAD54L, NUF2, C9orf40, CENPU, BUB1, TK1, TACC3, RANBP1, FBXO5, C21orf58, MRPL51, KNL1, HELLS, SLBP, MYBL2, G2E3, NCR1,
TTK, GEMIN6, KIF23, DSCC1, MAD2L1, UQCC2, CMC4, CDC7, SLITRK6, DHFR2, GTSE1, CKS1B, MCM10, RAD54B, RNASEH2A, ANXA5, FANCL, CDK1, FOXM1, RRM2, TPX2, EZH2, RPA1, MELK, DNAJC9,
UBE2S, COX5B, AURKA, HADH, PCYOX1L, ID1, CCNE2, CKLF-CMTM1, KNTC1, CTSV, SLC27A3, LAGE3, RMI1, RFC5, MIF, TEAD4, CTNNAL1, GINS4, ADI1, PPP2R5A, ABCC5, SRGAP2, RPA3, CKAP2, POLD1,
NDE1, ZNF326, PCLAF, DUT, CBX5, IFT25, CCNB1, BIRC5, NDC80, MTFR2, DDX11, CEP55, RAD51AP1, TUBA4B, PARP2, NDUFA1, TIMELESS, PARPBP

Gene list: 17150101-TableS1h
Study: PMID:17150101
Link: http://genesigdb.org/genesigdb/signaturedetail.jsp?signatureId=17150101-TableS1h
